decreased coping response
Mus musculus, Mouse Genome Informatics, Mammalian Phenotype annotations of single-gene genotypes

reduced ability to respond productively to a stressful situation

Identifier: MP:0003064
Synonyms: reduced coping response
Parent terms: is a abnormal coping response; is a increased depression-related behavior

Genes whose perturbation gives this phenotype (20):
- Adad2 (adenosine deaminase domain containing 2): Adad2<em1(IMPC)J>/Adad2<em1(IMPC)J>
- B3galt2 (UDP-Gal:betaGlcNAc beta 1,3-galactosyltransferase, polypeptide 2): B3galt2<tm1Dgen>/B3galt2<tm1Dgen>
- Clvs1 (clavesin 1): Clvs1<tm1.1(KOMP)Vlcg>/Clvs1<tm1.1(KOMP)Vlcg>
- Csf1r (colony stimulating factor 1 receptor): Csf1r<tm1Ers>/Csf1r<+> PMID:25497733
- Elof1 (ELF1 homolog, elongation factor 1): Elof1<tm1.1(KOMP)Vlcg>/Elof1<+>
- Fam161a (family with sequence similarity 161, member A): Fam161a<tm1b(KOMP)Wtsi>/Fam161a<tm1b(KOMP)Wtsi>
- Hnf4g (hepatocyte nuclear factor 4, gamma): Hnf4g<tm1Dgen>/Hnf4g<tm1Dgen> PMID:16945327
- Jup (junction plakoglobin): Jup<tm1.1(KOMP)Vlcg>/Jup<+>
- Kmt2d (lysine (K)-specific methyltransferase 2D): Kmt2d<bapa>/Kmt2d<bapa> PMID:30891914
- Mag (myelin-associated glycoprotein): Mag<tm1.1(KOMP)Vlcg>/Mag<tm1.1(KOMP)Vlcg>
- Oprd1 (opioid receptor, delta 1): Oprd1<tm1Kff>/Oprd1<tm1Kff> PMID:10835636
- Parp8 (poly (ADP-ribose) polymerase family, member 8): Parp8<tm1.1(KOMP)Wtsi>/Parp8<tm1.1(KOMP)Wtsi>
- Qrfp (pyroglutamylated RFamide peptide): Qrfp<tm1Stak>/Qrfp<tm1Stak> PMID:27835635
- Rrp8 (ribosomal RNA processing 8): Rrp8<tm1.1(KOMP)Vlcg>/Rrp8<+>
- Slc18a2 (solute carrier family 18 (vesicular monoamine), member 2): Slc18a2<tm2Kmo>/Slc18a2<tm2Kmo> PMID:19553450; Slc18a2<tm1Mca>/Slc18a2<+> PMID:17898223
- Slc24a3 (solute carrier family 24 (sodium/potassium/calcium exchanger), member 3): Slc24a3<em#Ebje>/Slc24a3<em#Ebje> PMID:33214341; Slc24a3<em#Ebje>/Slc24a3<+> PMID:33214341
- Slitrk1 (SLIT and NTRK-like family, member 1): Slitrk1<tm1Jaru>/Slitrk1<tm1Jaru> PMID:18794888
- Tnf (tumor necrosis factor): Tnf<tm1Sek>/Tnf<tm1Sek> PMID:11063830
- Tph2 (tryptophan hydroxylase 2): Tph2<tm1Mca>/Tph2<+> PMID:18212115; Tph2<tm1Mca>/Tph2<tm1Mca> PMID:18212115
- Tsc2 (TSC complex subunit 2): Tsc2<tm1Tno>/Tsc2<+> PMID:23250422
